Phenotype: increased memory B cell number
Species: Mus musculus
Database: Mouse Genome Informatics, Mammalian Phenotype annotations of single-gene genotypes
Description: greater number of distinctly differentiated long-lived B cells that are readily activated upon reencounter of an antigenic determinant; memory B cells differentiate from antigen-activated B cells which have been selected for expression of higher affinity immunoglobulin
Identifier: MP:0008728
Parent terms: is a abnormal memory B cell number; is a increased marginal zone precursor B cell number

Genes whose perturbation gives this phenotype (3):
- Igh-7 (immunoglobulin heavy chain 7 (heavy chain of IgE)): Igh-7<tm1Gach>/Igh-7<tm1Gach> PMID:18925577
- Ighg2c (immunoglobulin heavy constant gamma 2C): Ighg2c<em1Wliu>/Ighg2c<em1Wliu> PMID:35133976
- Jak3 (Janus kinase 3): Jak3<m2Btlr>/Jak3<m2Btlr>
